cofactor transport (GO:0051181)
Caenorhabditis elegans, WormEnrichr library GO Biological Process AutoRIF

Set type: genes linked to the term through PubMed papers that mention both

Genes (21):
aak-2, cnnm-5, cutc-1, F46C5.9, fbl-1, gpa-13, hsp-90, let-2, lig-4, mig-17, mig-18, myo-3, odr-3, pph-5, smf-1, smf-2, smf-3, unc-119, unc-45, unc-54, wht-6
